Organism: Xenopus tropicalis
Source: Alliance of Genome Resources disease annotations
Evidence codes: IEA electronic annotation

Associated genes (2):
- frmd3 (FERM domain containing 3): implicated via orthology, IEA based on Frmd5 (Dme)
- frmd5 (FERM domain containing 5): implicated via orthology, IEA based on FRMD5 (Hsa), Frmd5 (Dme)

Disease: neurodevelopmental disorder with eye movement abnormalities and ataxia
An autosomal dominant intellectual developmental disorder that is characterized by global developmental delay apparent from infancy and that has material basis in heterozygous mutation in the FRMD5 gene on chromosome 15q15. Affected individuals show delayed walking with an unsteady gait, variably impaired intellectual development, learning disabilities, and speech difficulties.
Identifier: DOID:0081275
Synonyms: FRMD5-related condition; NEDEMA
Parent terms: is a autosomal dominant intellectual developmental disorder; is a Ataxia; is a Eye Abnormalities
